Pteronura brasiliensis: curated Gene Ontology annotations
Source: UniProt-GOA
Evidence codes: ISS sequence or structural similarity

mitochondrial inner membrane (cellular component, GO:0005743)
- MT-CYB (Cytochrome b): located in, ISS
